Structure: common oviduct circular muscle cell
Species: Drosophila melanogaster
Database: Alliance of Genome Resources curated wild-type expression
Description: Muscle cell that is part of a striated array of circular muscle fibers forming an almost continuous sheet around the common oviduct (Miller, 1950; McQueen et al., 2022).
Identifier: FBbt:00003553
Parent terms: is a adult circular muscle cell; is a female-specific anatomical entity; part of common oviduct

Genes expressed here (7):
- bt (bent): (adult stage, immunohistochemistry) PMID:18199432
- Hsp60C (Heat shock protein 60C): (adult stage, immunohistochemistry) PMID:18386820
- Ilk (Integrin linked kinase): (adult stage, in situ reporter) PMID:18199432
- Mef2 (Myocyte enhancer factor 2): (adult stage, in situ reporter) PMID:25396431
- sls (sallimus): (adult stage, immunohistochemistry) PMID:18199432
- Zasp52 (Z band alternatively spliced PDZ-motif protein 52): (adult stage, in situ reporter) PMID:18199432
- Zasp66 (Z band alternatively spliced PDZ-motif protein 66): (adult stage, in situ reporter) PMID:18199432
